GO0030674 protein binding bridging
Mus musculus, miEAA, miRWalk GO mature

microRNAs (22):
mmu-miR-15a-5p, mmu-miR-324-3p, mmu-miR-155-5p, mmu-miR-34b-5p, mmu-miR-7b-5p, mmu-miR-136-5p, mmu-miR-425-5p, mmu-let-7b-5p, mmu-miR-140-5p, mmu-miR-340-5p, mmu-miR-124-3p, mmu-miR-9-5p, mmu-miR-541-5p, mmu-miR-301b-3p, mmu-miR-29b-3p, mmu-miR-758-3p, mmu-miR-26a-5p, mmu-miR-181a-5p, mmu-miR-362-5p, mmu-miR-29a-3p, mmu-miR-223-3p, mmu-miR-149-5p
